Organism: Caenorhabditis elegans
Source: Gene Ontology annotations
Aspect: biological process
Evidence codes: IBA biological aspect of ancestor

Genes annotated directly (1):
- rde-4 (DRBM domain-containing protein): involved in, IBA

Further genes annotated to more specific terms (3):
- lin-28 (Protein lin-28)
- teg-1 (GYF domain-containing protein)
- isy-1 (Protein isy-1)

GO term: regulation of regulatory ncRNA processing
Any process that modulates the frequency, rate or extent of regulatory non-coding RNA processing.
Identifier: GO:0070920
Synonyms: regulation of gene silencing by RNA, production of guide RNA; regulation of gene silencing by RNA, production of small RNA
Parent terms: is a regulation of gene silencing by regulatory ncRNA; is a regulation of primary metabolic process
Regulates: regulates regulatory ncRNA processing
Child terms with annotated genes: regulation of miRNA processing (3)
